# negative regulation of glucosylceramide biosynthetic process

Organism: Homo sapiens
Source: Gene Ontology annotations
Aspect: biological process
Evidence codes: NAS non-traceable author statement

Any process that stops, prevents, or reduces the frequency, rate or extent of the chemical reactions and pathways resulting in the formation of glucosylceramide.

Genes annotated directly (1):
- PRKAA1 (protein kinase AMP-activated catalytic subunit alpha 1): involved in, NAS PMID:11165240

Identifier: GO:0046318
Synonyms: down regulation of glucosylceramide biosynthetic process; down-regulation of glucosylceramide biosynthetic process; downregulation of glucosylceramide biosynthetic process; negative regulation of glucosylceramide anabolism; negative regulation of glucosylceramide biosynthesis; negative regulation of glucosylceramide formation
Parent terms: is a regulation of glucosylceramide biosynthetic process; is a negative regulation of ceramide biosynthetic process
Regulates: negatively regulates glucosylceramide biosynthetic process
